# chenodeoxycholate 7-alpha-dehydrogenase (NAD+) activity

Organism: Macaca mulatta
Source: Gene Ontology annotations
Aspect: molecular function
Evidence codes: IEA electronic annotation

Catalysis of the reaction: chenodeoxycholate + NAD+ = 7-oxolithocholate + H+ + NADH.

Genes annotated directly (1):
- HSD17B10 (hydroxysteroid 17-beta dehydrogenase 10): enables, IEA

Identifier: GO:0106281
Parent terms: is a steroid dehydrogenase activity, acting on the CH-OH group of donors, NAD or NADP as acceptor
